Organism: Homo sapiens
Source: Harmonizome dataset DrugBank Drug Targets
Set type: drug
Association: protein-drug associations by manual literature curation
Measurement: association by literature curation

Genes (7):
CHUK PTGS1 PTGS2 IKBKB MPO ALOX5 PPARG

Gene set: Mesalazine
Link: http://www.drugbank.ca/drugs/DB00244
